Set: 20161705-Table2
Species: Homo sapiens
Database: Harmonizome dataset GeneSigDB Published Gene Signatures
Study: PMID:20161705
Link: http://genesigdb.org/genesigdb/signaturedetail.jsp?signatureId=20161705-Table2
Set type: PubMedID
Association: gene-PubMedID associations by PubMedID of publication reporting gene signature
Measurement: association by data aggregation

Genes (69):
ADCYAP1R1, ADGRA1, ADGRL1, ADGRL3, ADORA1, ADORA2A, ADRA2A, ADRB1, AGTR2, AVPR1B, CELSR2, CELSR3, CHRM3, CHRM5, CNR1, CRCP, DRD2, EDNRB, FRZB, FZD1, GABBR1, GABBR2, GHSR, GIPR, GPR139,
GPR149, GPR156, GPR160, GPR162, GPR176, GPR22, GPR26, GPR34, GPR45, GPR50, GPR62, GPR63, GPR85, GPR87, GRM2, GRM3, GRM4, GRM5, GRM8, HRH1, HRH2, HRH3, HTR1B, HTR2A, HTR2C,
HTR4, KISS1R, LGR5, LGR6, LHCGR, MC4R, MCHR1, NMUR2, NPFFR1, OPRK1, OPRL1, OPRM1, P2RY1, RRH, SSTR1, SSTR2, SSTR5, TACR1, TACR3
